# Idiopathic Pulmonary Fibrosis

Organism: Homo sapiens
Source: Harmonizome dataset CTD Gene-Disease Associations
Set type: disease
Association: gene-disease associations by manual literature curation
Measurement: association by literature curation

An idiopathic interstitial pneumonia which is a distinctive type of chronic fibrosing interstitial pneumonia with thick scarring in the lung creating a honeycomb appearance. The main symptoms start insidiously as shortness of breath on exertion, cough, and diminished stamina. Other common complaints include weight loss and fatigue. The level of oxygen in the blood decreases, and the skin may take on a bluish tinge (called cyanosis) and the ends of the fingers may become thick or club-shape. In most people, symptoms worsen over a period ranging from about 6 months to several years. (Human Disease Ontology, DOID_0050156)

Genes (13):
- DSP (desmoplakin)
- SFTPA2 (surfactant protein A2)
- FAM13A (family with sequence similarity 13 member A)
- DPP9 (dipeptidyl peptidase 9)
- ATP11A (ATPase phospholipid transporting 11A)
- TERT (telomerase reverse transcriptase)
- TERC (telomerase RNA component)
- MUC5B (mucin 5B, oligomeric mucus/gel-forming)
- SFTPC (surfactant protein C)
- ELMOD2 (ELMO domain containing 2)
- STN1 (STN1 subunit of CST complex)
- PLAU (plasminogen activator, urokinase)
- SFTPA1 (surfactant protein A1)

Link: http://ctdbase.org/detail.go?type=disease&acc=MESH:D054990
